organ growth
Danio rerio, Gene Ontology annotations

The increase in size or mass of an organ. Organs are commonly observed as visibly distinct structures, but may also exist as loosely associated clusters of cells that function together as to perform a specific function.

Identifier: GO:0035265
Parent terms: is a multicellular organismal process; is a developmental growth
Child terms with annotated genes: heart growth (13); bone growth (7)
Aspect: biological process
Evidence codes: IMP mutant phenotype; ISS sequence or structural similarity

Genes annotated directly (3):
- ier3ip1 (immediate early response 3 interacting protein 1): involved in, ISS
- klf6a (KLF transcription factor 6a): acts upstream of or within, IMP PMID:20430021
- utp25 (UTP25 small subunit processor component): acts upstream of or within, IMP PMID:16322560

Further genes annotated to more specific terms (20):
- gja1b (gap junction protein alpha 1b)
- chrna1 (cholinergic receptor nicotinic alpha 1 subunit)
- nppa (natriuretic peptide A)
- hey2 (hes related family bHLH transcription factor with YRPW motif 2)
- kmt2d (lysine methyltransferase 2D)
- rap1b (RAP1B, member of RAS oncogene family)
- foxe1 (forkhead box E1)
- nppb (natriuretic peptide B)
- ndrg4 (NDRG family member 4)
- wrn (WRN RecQ like helicase)
- klf1 (KLF transcription factor 1)
- tbx20 (T-box transcription factor 20)
- npr2 (natriuretic peptide receptor 2)
- cav1 (caveolin 1)
- hdac1 (histone deacetylase 1)
- adprhl1 (ADP-ribosylhydrolase like 1)
- npr1a (natriuretic peptide receptor 1a)
- nkx2-5 (NK2 homeobox 5)
- tsku (tsukushi small leucine rich proteoglycan homolog (Xenopus laevis))
- npr3 (natriuretic peptide receptor 3)
